zymogen granule membrane
Homo sapiens, Gene Ontology annotations

The lipid bilayer surrounding a zymogen granule.

Identifier: GO:0042589
Parent terms: is a secretory granule membrane; part of zymogen granule
Aspect: cellular component
Evidence codes: IEA electronic annotation; ISS sequence or structural similarity

Genes annotated directly (3):
- DMBT1 (deleted in malignant brain tumors 1): located in, ISS
- TMED2 (transmembrane p24 trafficking protein 2): located in, ISS
- VAMP2 (vesicle associated membrane protein 2): located in, ISS

Genes annotated directly: located in, IEA (6):
- ZG16 (zymogen granule protein 16)
- SCAMP1 (secretory carrier membrane protein 1)
- RAB27B (RAB27B, member RAS oncogene family)
- CLCA1 (chloride channel accessory 1)
- STXBP2 (syntaxin binding protein 2)
- STX3 (syntaxin 3)

Genes annotated directly: located in, ISS; IEA (9):
ANXA4, CUZD1, GP2, PNLIPRP2, SLC30A2, SLC9A4, SYCN, TMED10, VAMP8
